Organism: Mus musculus (genes given as human orthologs)
Source: Harmonizome
observed phenotypes of transgenic mice collected from mouse phenotyping studies

palatal shelf fusion with tongue or mandible: FGF10, FGFR2, IRF6, JAG2, KDF1, SFN
  palatal shelves do not elevate during development and instead fuse with tongue tissues or with the mandible tissues (Mammalian Phenotype Ontology, MP_0009884)
decreased erythrocyte magnesium level: KEL, TRPM7
  decrease in the amount in red blood cells of magnesium (Mammalian Phenotype Ontology, MP_0012367)
increased melanoma incidence: CDKN2A, GRM1
  greater than the expected number of malignant neoplasms, derived from melanocytes and occurring in pigmented tissues, in a specific population in a given time period (Mammalian Phenotype Ontology, MP_0010275)
decreased keratinocyte apoptosis: CASP3, MAP3K6, TREX2
  reduction in the number of keratinocytes undergoing programmed cell death (Mammalian Phenotype Ontology, MP_0009581)
increased hepatic hemangioma incidence: FBXO4, GNMT, TSC1, TSC2, VHL
  greater than the expected number of a benign tumor characterized by blood-filled spaces lined by benign endothelial cells in the liver, occurring in a specific population in a given time period (Mammalian Phenotype Ontology, MP_0002047)
decreased corticotroph cell size: ANXA1
  reduced growth or small size of an anterior pituitary basophilic cell that produces adrenocorticotrophic hormone (ACTH) (Mammalian Phenotype Ontology, MP_0008427)
abnormal oviduct weight: VGF
  anomaly in the average weight of the tube through which the ova pass from the ovary to the uterus (Mammalian Phenotype Ontology, MP_0009065)
decreased circulating interleukin-13 level: GATA1, IL13, IL13RA2, IL2
  reduction in the amount in the blood of a cytokine synthesized by T-cells that produces proliferation, immunoglobulin isotype switching, and immunoglobulin production by immature B-cells, and appears to play a role in regulating inflammatory and immune responses (Mammalian Phenotype Ontology, MP_0008609)
decreased susceptibility to hyperlipidemia: MOGAT2, NPC1L1
  less likely than normal to develop abnormally high levels of circulating lipids (Mammalian Phenotype Ontology, MP_0002323)
abnormal memory b cell physiology: ZEB1
  abnormal function of a distinctly differentiated long-lived B cell that is readily activated upon reencounter of its antigenic determinant; memory B cells differentiate from antigen-activated B cells which have been selected for expression of higher affinity immunoglobulin (Mammalian Phenotype Ontology, MP_0008194)
abnormal renal artery morphology: ACE, BMP5, FOXC1
  any structural anomaly of the pair of major vessels which arise off the side of the abdominal aorta, immediately below the superior mesenteric artery, and supply the kidneys with blood; small branches of the renal artery also supply the suprarenal gland, the ureter and some surrounding tissues (Mammalian Phenotype Ontology, MP_0011317)
bronchial situs inversus: DNAI1
  anomaly in the asymmetry of the bronchi of the lung such that these structures on both the left and right side have the morphology normally seen on the opposite side of the body (Mammalian Phenotype Ontology, MP_0011251)
absent diencephalon: CNBP, DKK1, OTX2, SHH, SSBP3
  absence or loss of the paired caudal parts of the prosencephalon from which the thalamus, hypothalamus, epithalamus and subthalamus are derived; these regions regulate autonomic, visceral and endocrine function, and process information directed to the cerebral cortex (Mammalian Phenotype Ontology, MP_0012517)
increased lung endothelial cell apoptosis: ID1, PSEN2
  acceleration in the timing or in the number of endothelial cells in the pulmonary vasculature to undergoing programmed cell death (Mammalian Phenotype Ontology, MP_0011141)
failure of conotruncal ridge closure: SOX4, SSR1
  failure of the conotruncal ridges to develop from the conotruncus, meet at the midline and fuse to form the conotruncal septum (Mammalian Phenotype Ontology, MP_0010645)
increased prothrombin time: TXNIP
increased rhombomere 1 size: HOXA2
  increased size of the first transiently divided segment of the developing rhombencephalon; rhombomeres are lineage restricted, express different genes from one another, and adopt different developmental fates; rhombomeres are numbered in caudal to rostral order with the first rhombomere arising next to the midbrain-hindbrain boundary, or isthmus (Mammalian Phenotype Ontology, MP_0012786)
absent right subclavian artery: ECE1, EDN1, EDNRA
  absence of one of the two subclavian arteries; the right subclavian artery normally extends from the brachiocephalic artery to the right side of the body (Mammalian Phenotype Ontology, MP_0010486)
decreased primary ovarian follicle number: CCDC169-SOHLH2, FSHR, PRLR, RANBP9
  fewer than normal numbers of the ovarian follicle prior to the appearance of an antrum, normally marked by developmental changes in the primary oocyte and follicular cells so that the latter form one or more layers of cuboidal or columnar cells; the follicle becomes surrounded by a sheath of stroma, the theca (Mammalian Phenotype Ontology, MP_0011125)
pancreas hyperplasia: FAH, PPARG, SERPINF1
craniofacial asymmetry: FGFR1
  Asymmetry of the bones of the skull and the face. (Human Phenotype Ontology, HP_0004484)
decreased urine corticosterone level: CYP11B2
  a reduced amount of corticosterone in the urine compared to the normal state (Mammalian Phenotype Ontology, MP_0011550)
cerebral cortex pyramidal cell degeneration: CLCN7
  a retrogressive impairment or destruction of the projection neuron in the pyramidal layer of the cerebral cortex (Mammalian Phenotype Ontology, MP_0010013)
absent hair follicle pheomelanosome pheomelanin: EDA
  yellow pigment is not present in pheomelanosomes of the hair follicle (Mammalian Phenotype Ontology, MP_0006371)
increased muscle spindle number: ETV1, NTRK1
  greater number of the sensory organs in muscle that are involved in the stretch reflex (Mammalian Phenotype Ontology, MP_0008485)
sternum hypoplasia: HOXC4
  underdevelopment or reduced size, usually due to a reduced number of cells, in the sternum (Mammalian Phenotype Ontology, MP_0004323)
abnormal pharyngeal arch mesenchyme morphology: PRDM1, RSPO2
  any structural anomaly in the primordial embryonic connective tissue associated with the branchial arches, consisting of mesenchymal cells supported in interlaminar jelly, that derive mostly from the mesoderm and contribute to facial and cranial nerve-associated structures (Mammalian Phenotype Ontology, MP_0011262)
abnormal urinary bladder detrusor smooth muscle morphology: CALD1, HTR3A, TP63
  any structural anomaly of the bundles of smooth muscle fibers forming the muscular wall of the urinary bladder, which are arranged in a longitudinal and a circular layer and, on contraction, serve to expel urine (Mammalian Phenotype Ontology, MP_0011774)
stomach fundus hypertrophy: PRKG1
  increase in the bulk size of the stomach fundus due to cell enlargement or accumulation of fluids (Mammalian Phenotype Ontology, MP_0010786)
increased pituitary gland apoptosis: POU1F1
  increase in the number of any cells of the pituitary gland undergoing programmed cell death (Mammalian Phenotype Ontology, MP_0013344)

Collection: MPO Gene-Phenotype Associations
